# congenital myopathy 26

Organism: Rattus norvegicus
Source: Rat Genome Database disease ontology annotations
Evidence codes: ISO sequence orthology

A congenital myopathy characterized by limb muscle weakness and mild motor delay apparent from infancy that has material basis in heterozygous mutation in the TUBA4A gene on chromosome 2q35.

Genes annotated directly (1):
- Tuba4a (tubulin, alpha 4A): ISO from OMIM; ISO from ClinVar PMID:25741868

Identifier: DOID:0061257
Synonyms: CMYO26
Parent terms: is a autosomal dominant disease; is a congenital myopathy
